GO term: integrin alphav-beta3 complex
Species: Macaca mulatta
Database: Gene Ontology annotations
Description: An integrin complex that comprises one alphav subunit and one beta3 subunit.
Identifier: GO:0034683
Synonyms: alphav-beta3 integrin complex
Parent terms: is a integrin complex
Aspect: cellular component
Evidence codes: IEA electronic annotation

Genes annotated directly (2):
- ITGB3 (integrin subunit beta 3): part of, IEA
- ITGAV (integrin subunit alpha V): part of, IEA
